CDC42EP2 (Homo sapiens): relations recorded in MSigDB transcription factor motif sets

CDC42EP2 has its expression controlled by GATA1; GATA3; HIF1A; MAZ; MEF2A; SP1; ZBTB18.